# GTEx Blood 20-29 vs 70-79

Organism: Homo sapiens
Source: Enrichr library GTEx Aging Signatures 2021
Set type: genes differentially expressed between older and younger samples
Resource: https://gtexportal.org/

Up-regulated or higher (250):
ACSM2A UGT2B7 ANGPTL3 OR52T1P KNDC1 DTHD1 UGT2B10 PPIAP51 NR4A1 H1-4 MAT1A CFHR1 LGR6 SERPINA3 FGB RPL7AP19 APOC1 BHMT VCAM1 MGC12916 FMO3 HAO1 ULBP2 NR4A2 RPL7AP21
OSM CXCL12 CSF3 A1CF MMP23B AZGP1 F2 TTR GC CFHR2 GJB2 RPL5P23 CYP4A22 CTSE ADH1C APOA1 GSTA2 BIRC6-AS2 LINGO2 FTH1P22 G6PC1 HDC SERPINA4 KIR2DL3 SDS
PCDHGA4 CCL4 PLG CCL15 CCL3 HSPA1B FGA C6 KIR3DL1 TAT HNF4A APOA2 DNAJB1 AFM FCRL6 MT1G APOB ANKRD33 SAA2 OR52A1 F9 OR51B6 THRSP H1-5 CXCL9
G0S2 FGG LYPD2 APOH RN7SL472P MLPH APOC1P1 GSTA1 LIF-AS2 AKR1C4 SERPINH1 LIMS1-AS1 IL22 CD69 MT1H APCS H2BC19P H2AC4 SERPIND1 CYP2E1 RBP4 APOC2 PTGDS SAA4 TGFBR3
CYP3A4 SERPINA10 CYP4F11 PAQR9 FABP1 CCL16 LINC00261 SLC25A47 SULT2A1 H2AC21 H3C13 OR51E1 AGXT SPP2 PHLDA2 FASLG HAMP CPN2 HABP2 OR51I1 GLYATL1 GCNT1P3 CCL18 CYP2B6 ADCYAP1
IGSF21 PON3 CCL14 RN7SL368P XCL2 BAAT C3P1 AMBP CCL3L3 JUN CLEC4M HAO2 IGF2 APOC3 DDIT4 KIR3DL2 EIF3EP4 RN7SL566P ALB HRG S1PR5 SLED1 MT1L MT1M KNG1
PRF1 IFNG OR52H1 KIR2DL1 CFHR3 NR4A1AS HILPDA PAH GZMH LRFN2 TPSAB1 KIR3DX1 SERPINA6 AREG LOC100507389 TM4SF4 H2BC10 SLC1A7 OR51B5 BTBD17 SEPTIN7P12 SLC4A4 TNFSF9 GPX2 H2BC14
BARX1 ADH1A UGT2B4 DUSP2 H2BC26 RPS2P15 ALDOB RPL34P28 APOC4 BNIP3P40 PKLR C8A FGL1 ACTRT3 HMGCS2 TPSD1 UGT2B15 RPS15AP30 RPL7AP42 FIGN H1-3 C8B OR51B2 CPB2 CIMAP2
MOGAT2 CYP8B1 DAO SNORD14E SOX17 NR4A3 OR51G2 CD5L H2BC18 SLC2A2 OR51A7 LOC102724428 C9 ADH4 SLC38A3 HBEGF SERPINA11 RHOB PLAU LIF CXCL8 SERPINA7 TDO2 CYP2C18 DGKK
AGXT2 RGS1 ATF3 OR52E2 DEFB1 CYP2C9 KIF19 OR52E3P RPS18P14 TPSB2 LBP PLIN2 GLYAT UICLM CYP4A11 SAA1 H2BC8 CRP ACSM2B B3GAT1 RGN SEC14L3 BNIP3P25 CCL4L2 AHSG

Down-regulated or lower (250):
A3GALT2 ABCC2 ACBD7 ADAMTS2 AFTPH-DT AICDA ALPK3 ANKRD34B ANOS1 ANXA9 ARMH2 ASIC1 ATP6V1E2 AVIL B9D2 BASP1-AS1 BCDIN3D BNIP5 BTLA BTN1A1 C21orf91-OT1 CA12 CA15P1 CA4 CA6
CAPN13 CARD6 CASR CC2D2B CCNI2 CCR7 CD163L1 CDC123 CEP19 CFAP54 CHRNA10 CHRNB2 CLDN9 CLEC4C COL7A1 COLCA1 CRISPLD2 CXCR5 CYB561D1 CYP19A1 CYP1B1 CYP1B1-AS1 CYP26A1 DAAM2 DCAF4L1
DGCR5 DHRS9 DNAI7 DPY19L3-DT DUTP6 EFHB ELF3 ERP27 FAAP24 FABP6 FADD FAM169BP FAM170B FAM238A FAM90A1 FFAR3 FLJ12825 FLJ46284 FRAT1 FZD9 GAPT GAS2 GATD3 GLI1 GLIS2
GSTM1 HAVCR1P1 HCG20 HCG27 HHATL-AS1 IFT70B IHO1 IMPG2 INHBB IQCN IRF2BPL KBTBD7 KCNG1 KCNH3 KCNH7 KCNJ2 KCNS1 KCTD21 KIAA1614 KIAA1614-AS1 KLF14 KLHL14 KREMEN1 KRT23 L1TD1
LCN8 LEF1 LEF1-AS1 LHX4 LINC00462 LINC00622 LINC01089 LINC01191 LINC01291 LINC01337 LINC01342 LINC01960 LINC01963 LINC01993 LINC02033 LINC02908 LLPH-DT LOC100129734 LOC100421273 LOC100507642 LOC100996318 LOC101928053 LOC101929140 LOC102723475 LOC102723701
LOC105370941 LOC105371730 LOC105373780 LOC105374171 LOC112268242 LOC644656 LRRC37A3 LRRN3 LSMEM2 LYSMD1 MAB21L3 MACIR MANSC1 MAP10 MATN1 MED18 MGAM2 MIA MINDY4B MIR223HG MIR600HG MMP28 MOCS3 MPZL1 MYH1
MYOCOS NAT1 NCF1B NDUFB8P2 NECAB1 NECAB2 NHLH1 NKD1 NLRX1 NMNAT2 NOG NPM1P25 NR2E1 NR5A1 NUDT5 OLAH P2RY13 PAPLN PARD6G PARS2 PAX8-AS1 PDE6H PDPK2P PHF24 PIK3CD-AS1
PISD POU5F1 PRICKLE4 PRL PRPH2 PRRG4 PTAFR PTGES2-DT PYGM RAB36 RAPGEF3 RAPSN REELD1 REG4 RFLNB RFTN2 RGMA RLN3 RMI1 RNF32-AS1 ROM1 RPL23AP66 RPSAP22 SAMD15 SAP30L
SCAT8 SCN2B SCRG1 SEMA3B SGMS2 SLC25A34 SLC45A2 SMG8 SOFU1 ST3GAL6 ST8SIA5 STEAP4 SULT1B1 SYCP2 TAS2R4 TAS2R40 TCL1A TCL1B TERT TG TIAM2 TIGD3 TIPE2 TLR10 TLR8
TLR9 TMEM119 TMEM121B TMEM169 TMEM240 TMIE TNFRSF17 TNFSF10 TRPV6 UPK3B VASH2 XKR3 XKRX ZBED8 ZNF229 ZNF396 ZNF425 ZNF436-AS1 ZNF439 ZNF540 ZNF547 ZNF606 ZNF763 ZSCAN32 ZSWIM3
